Gene list: MP_INCREASED_MAST_CELL_DEGRANULATION
Species: Mus musculus
Database: MSigDB 2026.2.Mm, Mammalian Phenotype Ontology
Description: increase in the exocytosis of secretory granules containing preformed mediators such as histamine, serotonin, and neutral proteases by a mast cell
Exact source: MP:0008764

Members (14):
Ccr3, Col17a1, Coro1a, Dusp1, Inpp5d, Kit, Lat2, Lilrb4a, Mmp24, Nf1, Orai2, Ormdl3, Pla2g4a, Spred1
